Organism: Homo sapiens
Source: GeneSigDB
Tissue: Stem Cell
Study organism: Human
Platform: affy_U133Plus2
Source paper: PMID 18565887, TableA81

Genes (19):
NR2E1, BBOX1, CA2, MAOB, F3, ARAP2, P2RY1, PAX6, RP11-38P22.2, NDP, HEPACAM, ITPKB, SLC25A18, MLC1, SLC1A3, ITGB8, SLC7A11, DTNA, AQP4

Signature: StemCell_Murat08_25genes
Table A8. Cluster G18  associated with tumor resistance displayed some correlation with EGFR expression in particular with Aquaporin 4 (AQP4).
